Gene list: regulation of neuron projection development (GO:0010975)
Species: Caenorhabditis elegans
Database: WormEnrichr library GO Biological Process AutoRIF Predicted zscore
Set type: genes predicted for the term from their co-expression with genes already linked to it

Genes (200):
aat-3, acy-1, aex-3, afd-1, agr-1, ajm-1, alg-1, apa-2, apl-1, arrd-4, asd-2, atf-2, atgp-1, attf-4, B0198.3, bam-2, bug-1, C02B10.3, C05A9.2, C05E11.3, C06B8.7, C11E4.6, C16H3.3, C29H12.6, C35E7.4,
cbp-1, cdh-1, cdh-3, cdh-9, ceh-20, ceh-48, ceh-6, cfi-1, chd-7, che-2, che-3, chts-1, clc-6, cnt-2, col-76, crb-1, ctbp-1, cutl-28, cwn-2, daf-19, ddr-1, ddr-2, dep-1, dex-1, dgn-1,
din-1, dip-2, dlg-1, dpy-21, dsh-1, dyf-7, dys-1, ebax-1, efn-2, egl-19, egl-30, egl-44, egl-46, ephx-1, eri-12, exc-7, F07A5.4, F07C6.4, F10G8.8, F11D5.1, F14B4.1, F20C5.6, F25F8.1, F26F12.3, F28E10.1,
F33G12.6, F38B6.6, F42C5.9, F46H5.4, F47G4.4, F52G3.1, F53B3.5, F54E4.3, F57A8.1, fln-2, fmi-1, fmil-1, frm-2, ftt-2, gid-2, gogo-1, gpb-1, grdn-1, hbl-1, hlb-1, hmr-1, hst-3.2, ifa-3, igcm-1, igcm-3,
inx-1, jac-1, jmjd-3.1, jph-1, K09F5.6, kal-1, klc-2, kpc-1, lad-2, ldb-1, let-526, lgl-1, lin-17, lin-59, lrch-1, lron-11, mab-20, madd-2, magi-1, mapk-15, max-1, mig-10, mig-15, mig-38, mig-6,
miz-1, myrf-2, nab-1, ncam-1, ncx-3, nlr-1, nsy-1, nsy-4, osg-1, pha-4, plx-2, pros-1, ptp-1, ptp-3, ptr-25, ptrn-1, R03H10.2, rga-2, rhgf-2, rig-1, rig-3, rpm-1, rrc-1, rsf-1, sad-1,
sax-3, scd-1, sdn-1, set-19, shn-1, slo-1, sma-9, smp-1, spc-1, sup-12, sup-37, syd-1, syd-2, syd-9, syg-1, syg-2, T19C4.1, T28D6.4, tag-278, ten-1, tln-1, toca-1, tol-1, tsp-17, ttbk-7,
ttx-1, ttyh-1, unc-115, unc-33, unc-44, unc-5, unc-53, unc-6, unc-70, unc-73, unc-83, vab-3, W01C8.5, W03G11.4, W06H8.6, wrk-1, Y39G10AR.11, Y43F8C.3, Y64G10A.7, Y67D8C.9, zag-1, zfh-2, zfp-1, ZK287.1, zoo-1
